cell fate commitment involved in formation of primary germ layer
Rattus norvegicus, Gene Ontology annotations

The commitment of cells to specific cell fates of the endoderm, ectoderm, or mesoderm as a part of gastrulation.

Identifier: GO:0060795
Parent terms: is a cell fate commitment; part of formation of primary germ layer
Child terms with annotated genes: mesodermal cell fate commitment (11); endodermal cell fate commitment (13); ectodermal cell fate commitment (3)
Aspect: biological process
Evidence codes: ISO sequence orthology

Genes annotated directly (1):
- Pou5f1 (POU class 5 homeobox 1): involved in, ISO

Further genes annotated to more specific terms (23):
- Bmp4 (bone morphogenetic protein 4)
- Hoxa11 (homeobox A11)
- Foxc2 (forkhead box C2)
- Nanog (Nanog homeobox)
- Hnf1b (HNF1 homeobox B)
- Paf1 (PAF1 component of Paf1/RNA polymerase II complex)
- Six2 (SIX homeobox 2)
- Eomes (eomesodermin)
- Ctr9 (CTR9 component of Paf1/RNA polymerase II complex)
- Cdc73 (cell division cycle 73)
- Elf5 (E74 like ETS transcription factor 5)
- Ets2 (ETS proto-oncogene 2, transcription factor)
- Ctnnb1 (catenin beta 1)
- Eya1 (EYA transcriptional coactivator and phosphatase 1)
- Wnt3a (Wnt family member 3A)
- Rtf1 (Rtf1, Paf1/RNA polymerase II complex component, homolog (S. cerevisiae))
- Sox2 (SRY-box transcription factor 2)
- Gata6 (GATA binding protein 6)
- Smad1 (SMAD family member 1)
- Leo1 (LEO1 component of Paf1/RNA polymerase II complex)
- Sox17 (SRY-box transcription factor 17)
- Nodal (nodal growth differentiation factor)
- Pax2 (paired box 2)
